cleithrum
Danio rerio, Alliance of Genome Resources curated wild-type expression

Transversely oriented bone connecting the occipital region of the skull dorsally and pectoral girdle ventrally; appears near the end of embryogenesis.

Identifier: ZFA:0000184
Synonyms: cleithra
Parent terms: is a dermal bone; part of pectoral girdle
Aspect: zebrafish anatomy

Genes expressed here (86):
- copa (coat protein complex I subunit alpha): (Pharyngula:High-pec, RNA in situ); (Hatching:Long-pec, RNA in situ)
- sp7 (Sp7 transcription factor): (Hatching:Pec-fin, RNA in situ) PMID:19161246; (Larval:Protruding-mouth, RNA in situ) PMID:19161246; 9 more
- col1a1a (collagen, type I, alpha 1a): (Larval:Protruding-mouth, RNA in situ) PMID:20053275; (Larval:Day 4, RNA in situ) PMID:26992365
- cd81b (CD81 molecule b): (Pharyngula:High-pec, RNA in situ); (Hatching:Long-pec, RNA in situ)
- bmper (BMP binding endothelial regulator): (Larval:Day 4, RNA in situ) PMID:19161246; (Larval:Day 4, RNA in situ) PMID:18654627; 5 more
- rchy1 (ring finger and CHY zinc finger domain containing 1): (Pharyngula:High-pec, RNA in situ); (Hatching:Long-pec, RNA in situ)
- gadd45ba (growth arrest and DNA damage inducible beta a): (Pharyngula:High-pec, RNA in situ); (Hatching:Long-pec, RNA in situ)
- flnba (filamin B a): (Pharyngula:High-pec, RNA in situ); (Hatching:Long-pec, RNA in situ)
- hdlbpa (high density lipoprotein binding protein a): (Pharyngula:High-pec, RNA in situ); (Hatching:Long-pec, RNA in situ)
- rcn3 (reticulocalbin 3, EF-hand calcium binding domain): (Hatching:Long-pec, RNA in situ); (Pharyngula:High-pec, RNA in situ)
- pak1 (p21 protein (Cdc42/Rac)-activated kinase 1): (Pharyngula:High-pec, RNA in situ); (Hatching:Long-pec, RNA in situ)
- col27a1a (collagen, type XXVII, alpha 1a): (Pharyngula:High-pec, RNA in situ); (Hatching:Long-pec, RNA in situ)
- insb (preproinsulin b): (Adult, RT-PCR) PMID:28380670
- phospho1 (phosphoethanolamine/phosphocholine phosphatase 1): (Pharyngula:High-pec, RNA in situ); (Hatching:Long-pec, RNA in situ)
- abcc6b.1 (ATP binding cassette subfamily C member 6b, tandem duplicate 1): (Larval:Day 4, RNA in situ) PMID:25758222
- ctsk (cathepsin K): (Hatching:Long-pec, RNA in situ) PMID:24567948
- bgna (biglycan a): (Pharyngula:High-pec, RNA in situ); (Larval:Day 5, RNA in situ); 1 more
- dlx5a (distal-less homeobox 5a): (Larval:Protruding-mouth, RNA in situ) PMID:24858471; (Hatching:Long-pec, RNA in situ); 3 more
- gmppab (GDP-mannose pyrophosphorylase Ab): (Pharyngula:High-pec, RNA in situ); (Hatching:Long-pec, RNA in situ)
- abcc6a (ATP binding cassette subfamily C member 6a): (Hatching:Long-pec, RNA in situ) PMID:33383974
- surf4l (surfeit 4, like): (Hatching:Long-pec, RNA in situ); (Pharyngula:High-pec, RNA in situ)
- runx2b (RUNX family transcription factor 2b): (Hatching:Pec-fin, RNA in situ) PMID:24040141; (Hatching:Pec-fin, RNA in situ) PMID:19161246; 16 more
- mef2cb (myocyte enhancer factor 2cb): (Adult, RT-PCR) PMID:26705761
- c8a (complement C8 alpha chain): (Pharyngula:High-pec, RNA in situ); (Hatching:Long-pec, RNA in situ)
- ins (preproinsulin): (Adult, RT-PCR) PMID:28380670
- st3gal8 (ST3 beta-galactoside alpha-2,3-sialyltransferase 8): (Hatching:Long-pec, RNA in situ); (Pharyngula:High-pec, RNA in situ)
- mgp (matrix Gla protein): (Larval:Days 7-13, RNA in situ) PMID:16458082
- asph (aspartate beta-hydroxylase): (Hatching:Long-pec, RNA in situ); (Pharyngula:High-pec, RNA in situ)
- serpinh1b (serpin peptidase inhibitor, clade H (heat shock protein 47), member 1b): (Pharyngula:High-pec, RNA in situ); (Hatching:Long-pec, RNA in situ)
- thbs1b (thrombospondin 1b): (Hatching:Long-pec, RNA in situ); (Pharyngula:High-pec, RNA in situ)
- entpd5a (ectonucleoside triphosphate diphosphohydrolase 5a): (Larval:Protruding-mouth, RNA in situ) PMID:23236130
- col11a1a (collagen, type XI, alpha 1a): (Pharyngula:High-pec, RNA in situ); (Hatching:Long-pec, RNA in situ)
- serpinf1 (serpin peptidase inhibitor, clade F (alpha-2 antiplasmin, pigment epithelium derived factor), member 1): (Pharyngula:High-pec, RNA in situ); (Hatching:Long-pec, RNA in situ)
- arcn1b (archain 1b): (Hatching:Long-pec, RNA in situ); (Pharyngula:High-pec, RNA in situ)
- sgms2a (sphingomyelin synthase 2a): (Hatching:Long-pec, RNA in situ) PMID:41143154; (Larval:Protruding-mouth, RNA in situ) PMID:41143154
- col10a1a (collagen, type X, alpha 1a): (Larval:Protruding-mouth, RNA in situ) PMID:17033725; (Larval:Protruding-mouth, RNA in situ) PMID:22787265; 38 more
- tnmd (tenomodulin): (Larval:Protruding-mouth, RNA in situ) PMID:31100023; (Larval:Protruding-mouth, RNA in situ) PMID:24803652; 1 more
- atoh8 (atonal bHLH transcription factor 8): (Larval:Day 5, RNA in situ) PMID:40152384
- stc2a (stanniocalcin 2a): (Pharyngula:High-pec, RNA in situ); (Hatching:Long-pec, RNA in situ)
- dnajb11 (DnaJ heat shock protein family (Hsp40) member B11): (Hatching:Long-pec, RNA in situ); (Pharyngula:High-pec, RNA in situ)
- xirp2a (xin actin binding repeat containing 2a): (Larval:Protruding-mouth, RNA in situ) PMID:24803652
- bglap (bone gamma-carboxyglutamate protein): (Larval:Days 7-13, immunohistochemistry) PMID:16458082
- runx2a (RUNX family transcription factor 2a): (Larval:Protruding-mouth, RNA in situ) PMID:30424580; (Hatching:Long-pec, RNA in situ) PMID:17013873; 2 more
- bambib (BMP and activin membrane bound inhibitor b): (Pharyngula:High-pec, RNA in situ); (Hatching:Long-pec, RNA in situ)
- plod3 (procollagen-lysine, 2-oxoglutarate 5-dioxygenase 3): (Hatching:Long-pec, RNA in situ); (Pharyngula:High-pec, RNA in situ)
- klf2b (KLF transcription factor 2b): (Hatching:Long-pec, RNA in situ) PMID:19210963; (Hatching:Long-pec, RNA in situ); 1 more
- tmed9 (transmembrane p24 trafficking protein 9): (Hatching:Long-pec, RNA in situ); (Pharyngula:High-pec, RNA in situ)
- bgnb (biglycan b): (Hatching:Long-pec, RNA in situ); (Pharyngula:High-pec, RNA in situ)
- sec13 (SEC13 homolog, nuclear pore and COPII coat complex component): (Hatching:Long-pec, RNA in situ); (Pharyngula:High-pec, RNA in situ)
- panx3 (pannexin 3): (Hatching:Long-pec, RNA in situ) PMID:26183770; (Larval:Protruding-mouth, RNA in situ) PMID:26183770
- ncam1a (neural cell adhesion molecule 1a): (Pharyngula:High-pec, RNA in situ); (Hatching:Long-pec, RNA in situ)
- sparc (secreted protein, acidic, cysteine-rich (osteonectin)): (Hatching:Long-pec, RNA in situ) PMID:19161246; (Hatching:Long-pec, RNA in situ); 6 more
- scxa (scleraxis bHLH transcription factor a): (Larval:Protruding-mouth, RNA in situ) PMID:24803652; (Hatching:Pec-fin, RNA in situ) PMID:24803652
- ldlrap1a (low density lipoprotein receptor adaptor protein 1a): (Hatching:Long-pec, RNA in situ); (Pharyngula:High-pec, RNA in situ)
- ssr1 (signal sequence receptor, alpha): (Hatching:Long-pec, RNA in situ); (Pharyngula:High-pec, RNA in situ)
- ckap4 (cytoskeleton associated protein 4): (Pharyngula:High-pec, RNA in situ); (Hatching:Long-pec, RNA in situ)
- tcf7 (transcription factor 7): (Hatching:Long-pec, RNA in situ) PMID:19161246; (Hatching:Pec-fin, RNA in situ) PMID:19161246
- krtcap2 (keratinocyte associated protein 2): (Hatching:Long-pec, RNA in situ); (Pharyngula:High-pec, RNA in situ)
- mef2ca (myocyte enhancer factor 2ca): (Adult, RT-PCR) PMID:26705761
- zgc:63569 (zgc:63569): (Pharyngula:High-pec, RNA in situ); (Hatching:Long-pec, RNA in situ)
- papss2b (3'-phosphoadenosine 5'-phosphosulfate synthase 2b): (Pharyngula:High-pec, RNA in situ); (Hatching:Long-pec, RNA in situ)
- pdia5 (protein disulfide isomerase family A, member 5): (Pharyngula:High-pec, RNA in situ); (Hatching:Long-pec, RNA in situ)
- kazald3 (Kazal-type serine peptidase inhibitor domain 3): (Larval:Protruding-mouth, RNA in situ) PMID:41782814; (Larval:Day 5, RNA in situ) PMID:41782814
- swap70b (switching B cell complex subunit SWAP70b): (Pharyngula:High-pec, RNA in situ); (Hatching:Long-pec, RNA in situ)
- sdc2 (syndecan 2): (Hatching:Long-pec, RNA in situ); (Pharyngula:High-pec, RNA in situ)
- col5a2a (collagen, type V, alpha 2a): (Hatching:Long-pec, RNA in situ); (Pharyngula:High-pec, RNA in situ)
- ssr3 (signal sequence receptor, gamma): (Pharyngula:High-pec, RNA in situ); (Hatching:Long-pec, RNA in situ)
- cyp26b1 (cytochrome P450 family 26 subfamily B member 1): (Larval:Protruding-mouth, RNA in situ) PMID:18927155; (Larval:Day 6, RNA in situ) PMID:18927155
- nucb2a (nucleobindin 2a): (Pharyngula:High-pec, RNA in situ); (Hatching:Long-pec, RNA in situ)
- kdelr2a (KDEL endoplasmic reticulum protein retention receptor 2a): (Hatching:Long-pec, RNA in situ); (Pharyngula:High-pec, RNA in situ)
- bmp2a (bone morphogenetic protein 2a): (Hatching:Long-pec, RNA in situ); (Pharyngula:High-pec, RNA in situ)
- rcn1 (reticulocalbin 1, EF-hand calcium binding domain): (Hatching:Long-pec, RNA in situ); (Pharyngula:High-pec, RNA in situ)
- sod3b (superoxide dismutase 3, extracellular b): (Larval:Protruding-mouth, RNA in situ) PMID:33476796
- runx3 (RUNX family transcription factor 3): (Hatching:Long-pec, RNA in situ) PMID:23209659
- spp1 (secreted phosphoprotein 1): (Larval:Day 5, RNA in situ) PMID:24402279; (Larval:Day 4, RNA in situ) PMID:24906371; 1 more
- enpp1 (ectonucleotide pyrophosphatase/phosphodiesterase 1): (Larval:Day 4, RNA in situ) PMID:24906371
- lhfpl6 (LHFPL tetraspan subfamily member 6): (Pharyngula:High-pec, RNA in situ); (Hatching:Long-pec, RNA in situ)
- cadm1b (cell adhesion molecule 1b): (Hatching:Long-pec, RNA in situ); (Pharyngula:High-pec, RNA in situ)
- sec31a (SEC31 homolog A, COPII coat complex component): (Hatching:Long-pec, RNA in situ); (Pharyngula:High-pec, RNA in situ)
- bmp2b (bone morphogenetic protein 2b): (Hatching:Long-pec, RNA in situ); (Pharyngula:High-pec, RNA in situ)
- col11a2 (collagen, type XI, alpha 2): (Hatching:Long-pec, RNA in situ) PMID:30539698; (Larval:Day 5, RNA in situ) PMID:30539698
- cdh11 (cadherin 11, type 2, OB-cadherin (osteoblast)): (Larval:Protruding-mouth, RNA in situ) PMID:14648850
- col1a2 (collagen, type I, alpha 2): (Larval:Day 5, RNA in situ) PMID:19161246; (Larval:Day 5, RNA in situ); 7 more
- notch2 (notch receptor 2): (Pharyngula:High-pec, RNA in situ); (Hatching:Long-pec, RNA in situ)
- plod2 (procollagen-lysine, 2-oxoglutarate 5-dioxygenase 2): (Hatching:Long-pec, RNA in situ) PMID:17056240
- uap1 (UDP-N-acetylglucosamine pyrophosphorylase 1): (Hatching:Long-pec, RNA in situ); (Pharyngula:High-pec, RNA in situ)
